# DNA binding domain binding

Organism: Homo sapiens
Source: Harmonizome dataset GO Molecular Function Annotations 2023
Set type: molecular function
Association: gene-molecular function associations from curated gene annotations
Measurement: association by literature curation

Interacting selectively and non-covalently with the DBD, DNA binding domain, of a protein. The DNA binding domain of the vitamin D receptor, one of a family of receptors with the DBD, is split into three regions, the P, D and T boxes. Residues that are critical for target sequence selectivity form the P-box. The D-box contains residues that are important for homodimerization of class I nuclear receptors. The T-box is essential for both DNA-binding and transactivation of the VDR; this region may also be important for dimerization with RXR for class II nuclear receptors. (Gene Ontology, GO_0050692)

Genes (3):
PPARG, PROX1, RXRA

Link: http://amigo.geneontology.org/amigo/term/GO:0050692
